Disease: COG6-CGD
Species: Homo sapiens
Database: Orphanet rare diseases and associated genes
Description: A rare congenital disorder of glycosylation characterized by neonatal onset of global developmental delay, hypotonia, failure to thrive, hematological/immunological abnormalities, recurrent infections, liver involvement (with hepatosplenomegaly, cholestasis, fibrosis, or cirrhosis), and enteropathy. Additional reported manifestations include dysmorphic craniofacial features (such as microcephaly, broad palpebral fissures, and retrognathia), hypohidrosis, hyperkeratosis, and cardiac and musculoskeletal anomalies. Brain imaging may show hypoplastic corpus callosum, cerebral and cerebellar atrophy, and enlarged ventricles.
Identifier: ORPHA:464443
Parent terms: is a Defect in conserved oligomeric Golgi complex; is a Congenital disorder of glycosylation with neurological involvement

Associated genes (1):
- COG6 (component of oligomeric golgi complex 6): disease-causing germline mutation(s), PMID:23430903 PMID:26260076
